Organism: Homo sapiens
Source: Enrichr library PFOCR Pathways 2023
Set type: genes read from a pathway figure of a published paper
Resource: https://pfocr.wikipathways.org/

Genes (17):
- TEC (tec protein tyrosine kinase)
- JAML (junction adhesion molecule like)
- ITGB2 (integrin subunit beta 2)
- CHAD (chondroadherin)
- CD36 (CD36 molecule (CD36 blood group))
- THY1 (Thy-1 cell surface antigen)
- C2 (complement C2)
- ITGAM (integrin subunit alpha M)
- CD9 (CD9 molecule)
- VWF (von Willebrand factor)
- LPL (lipoprotein lipase)
- CD44 (CD44 molecule (IN blood group))
- ITGAL (integrin subunit alpha L)
- RHOA (ras homolog family member A)
- CD47 (CD47 molecule)
- RAC1 (Rac family small GTPase 1)
- VASP (vasodilator stimulated phosphoprotein)

Gene set: PMC6927352 F5
Study: PMC6927352
